Organism: Canis lupus familiaris
Source: Gene Ontology annotations
Aspect: cellular component
Evidence codes: IBA biological aspect of ancestor; IEA electronic annotation; ISS sequence or structural similarity

Genes annotated directly (7):
- GRIN1: part of, ISS; IBA; IEA
- GRIN2B: part of, ISS; IBA; IEA
- GRIN2C: part of, IBA; IEA
- GRIN3B: part of, IEA
- GRIN3A: part of, IEA
- GRIN2A: part of, IBA; IEA
- GRIN2D: part of, IBA; IEA

GO term: NMDA selective glutamate receptor complex
An assembly of four or five subunits which form a structure with an extracellular N-terminus and a large loop that together form the ligand binding domain. The C-terminus is intracellular. The ionotropic glutamate receptor complex itself acts as a ligand gated ion channel; on binding glutamate, charged ions pass through a channel in the center of the receptor complex. NMDA receptors are composed of assemblies of NR1 subunits (Figure 3) and NR2 subunits, which can be one of four separate gene products (NR2A-D). Expression of both subunits are required to form functional channels. The glutamate binding domain is formed at the junction of NR1 and NR2 subunits. NMDA receptors are permeable to calcium ions as well as being permeable to other ions. Thus NMDA receptor activation leads to a calcium influx into the post-synaptic cells, a signal thought to be crucial for the induction of NMDA-receptor dependent LTP and LTD.
Identifier: GO:0017146
Synonyms: N-methyl-D-aspartate selective glutamate receptor complex; NMDA-selective glutamate receptor
Parent terms: is a ionotropic glutamate receptor complex
